Organism: Candida albicans SC5314
Source: Gene Ontology annotations
Aspect: biological process
Evidence codes: IBA biological aspect of ancestor

Genes annotated directly (1):
- ARG3 (ornithine carbamoyltransferase): involved in, IBA

GO term: L-citrulline biosynthetic process
The chemical reactions and pathways resulting in the formation of L-citrulline, N5-carbamoyl-L-ornithine, an alpha amino acid not found in proteins.
Identifier: GO:0019240
Synonyms: citrulline anabolism; citrulline biosynthesis; citrulline formation; citrulline synthesis
Parent terms: is a amino acid biosynthetic process; is a non-proteinogenic amino acid biosynthetic process
